# Visual Cycle in Retinal Cones

Organism: Homo sapiens
Source: Enrichr library Elsevier Pathway Collection
Set type: genes taking part in a curated pathway
Resource: http://www.transgene.ru/disease-pathways/

Genes (9):
- RLBP1 (retinaldehyde binding protein 1)
- OPN1SW (opsin 1, short wave sensitive)
- OPN1LW (opsin 1, long wave sensitive)
- RDH8 (retinol dehydrogenase 8)
- RBP3 (retinol binding protein 3)
- OPN1MW2 (opsin 1, medium wave sensitive 2)
- OPN1MW (opsin 1, medium wave sensitive)
- RBP1 (retinol binding protein 1)
- DHRS3 (dehydrogenase/reductase 3)
